PMC8335898-12864 2021 7904 MOESM11 ESM.xlsx-up Fts2 Input Vs Fs2 Input-Unnamed 13
Homo sapiens, Enrichr library Rummagene signatures

Study: PMC8335898
Set type: gene sets mined from supplementary tables of open-access papers
Resource: https://rummagene.com/

Labelled up (45):
SMAD1, ATP2B4, SNU13, TSSK1A, THY1, LGALS4, HMOX1, PAQR7, ACTB, ATF6B, BRD2, TXNRD1, SMARCA4, SYCE3, MINK1, BAG6, PAG1, MAT2A, PRPH, SEC62, LIPE, TET1, ESR1, COLGALT1, PCED1A,
BCAT2, CARTPT, SRSF4, IL31, ERO1B, CRAMP1, TANGO2, BMAL1, TBC1D24, TSSK1B, IDO1, ADGRA3, DESI1, ADGRL1, GPX4, ADGRA1, MYH14, WNK1, ODF1, NEURL1
